Organism: Aspergillus nidulans FGSC A4
Source: Gene Ontology annotations
Aspect: cellular component
Evidence codes: IBA biological aspect of ancestor

Genes annotated directly: part of, IBA (4):
ANIA_01064 ANIA_03864 ANIA_04499 ntf2

GO term: nuclear pore central transport channel
The central substructure of the nuclear pore complex (NPC), through which nucleocytoplasmic transport of RNAs, proteins and small molecules occurs. The central transport channel is filled with FG-nucleoporins, which form a selective barrier and provide a series of binding sites for transporter proteins. Characterized S. cerevisiae FG-nucleoporins include Nup159p, Nup145Np, Nup116p, Nup100p, Nsp1p, Nup57p, Nup49p, Nup42p, Nup53p, Nup59p/Asm4p, Nup60p and Nup1. Characterized vertebrate FG-nucleoporins include Nup214, Nup98, Nup62, Nup54, Nup58/45, NLP1, and Nup153.
Identifier: GO:0044613
Synonyms: nuclear pore central channel; nuclear pore central plug; nuclear pore transport channel
Parent terms: is a nuclear protein-containing complex; part of nuclear pore
